# dystonia 16

Organism: Xenopus tropicalis
Source: Alliance of Genome Resources disease annotations
Evidence codes: IEA electronic annotation

A multifocal dystonia that is characterized by early-onset progressive limb dystonia, laryngeal and oromandibular dystonia, and parkinsonism, and that has material basis in autosomal recessive inheritance of homozygous mutation in the protein activator of interferon induced protein kinase EIF2AK2 (PRKRA) gene on chromosome 2q31.

Associated genes (1):
- prkra (protein activator of interferon induced protein kinase EIF2AK2): implicated via orthology, IEA based on PRKRA (Hsa)

Identifier: DOID:0090048
Synonyms: DYT16; MIM:612067; PRKRA-RELATED CONDITION
Parent terms: is a autosomal recessive disease; is a multifocal dystonia
